PMC3564263-msb201265-s7.xls-Up-regulated genes-Signal Transduction
Homo sapiens, Enrichr library Rummagene signatures

Study: PMC3564263
Set type: gene sets mined from supplementary tables of open-access papers
Resource: https://rummagene.com/

Labelled up (112):
ABL2, ADAMTS19, ADAMTSL1, ARF6, ARHGAP26, ARHGDIA, CALM1, CALM3, CAPN7, CD164, CDC37L1, CDH2, CDH3, CDK9, CDKL4, CRK, CSTF2, CTSA, DCC, DST, DUSP7, EFNB1, ELAVL2, EPHB3, ETV1,
FBXO36, FGF1, FGF4, FOXO1, FRS2, FZD5, FZD7, FZD8, GADD45A, GADD45B, GADD45G, GDAP1, GIT2, GNAI1, GNB1L, GNG12, GRIN2D, GSPT2, HM13, ICAM1, ICMT, IGFBP3, IL7, JAK2, LENG1,
LIMA1, LRBA, LRIG1, LRRC2, MYCN, MYH9, MYO10, NCOA2, NEO1, NFAT5, NMI, NR2C2, NR2F2, NR4A2, NR6A1, PACSIN2, PCDH19, PCDH8, PDCL, PDGFRL, PDK1, PHF21A, PIK3CD, PIK3R1, PIK3R3,
PLEKHG1, PPP2R5C, PPP3CB, PRKACA, PRKN, PTCH1, PTGER3, RAB19, RAB27A, RAB4A, RAF1, RAPGEF5, RASGEF1B, RASL11B, RHOBTB2, RHOV, RNF19A, ROBO1, RYK, SNX13, SP3, SPRY4, STMN1, TACR3, TESK2,
THOC1, TMIGD1, TOB2, TRIM25, TRIM44, TRIM75, TSPAN33, TUFM, UNC5B, VGF, ZFP36L1, ZFP36L2
